Organism: Candida parapsilosis CDC317
Source: Gene Ontology annotations
Aspect: biological process
Evidence codes: IEA electronic annotation

Genes annotated directly: acts upstream of or within, IEA (8):
- CPAR2_202630 (peptidylprolyl isomerase family protein)
- CPAR2_407620 (putative peptidylprolyl isomerase)
- CPAR2_502930 (peptidylprolyl isomerase)
- CPAR2_503500 (uncharacterized protein)
- CPR3 (peptidylprolyl isomerase)
- CPR6 (peptidylprolyl isomerase)
- CYP1 (peptidylprolyl isomerase)
- CYP5 (peptidylprolyl isomerase family protein)

GO term: protein peptidyl-prolyl isomerization
The modification of a protein by cis-trans isomerization of a proline residue.
Identifier: GO:0000413
Synonyms: protein proline isomerization
Parent terms: is a peptidyl-proline modification
